protein serine pyrophosphorylase activity
Rattus norvegicus, Gene Ontology annotations

Catalysis of the reaction: protein phospho-serine + inositol 5-triphosphate pentakisphosphate = protein diphospho-serine + inositol 5-diphosphate pentakisphosphate.

Identifier: GO:0141090
Parent terms: is a phosphotransferase activity, phosphate group as acceptor
Aspect: molecular function
Evidence codes: ISO sequence orthology

Genes annotated directly (1):
- Uap1 (UDP-N-acetylglucosamine pyrophosphorylase 1): enables, ISO
